Organism: Mus musculus
Source: Gene Ontology annotations
Aspect: biological process
Evidence codes: IMP mutant phenotype

Genes annotated directly (1):
- Galk1 (galactokinase 1): acts upstream of or within, IMP PMID:10915771

GO term: galactitol metabolic process
The chemical reactions and pathways involving galactitol, the hexitol derived by the reduction of the aldehyde group of either D- or L-galactose.
Identifier: GO:0019402
Synonyms: galactitol metabolism
Parent terms: is a hexitol metabolic process
